DIPIVEFRIN HYDROCHLORIDE
Homo sapiens, Harmonizome dataset DGIdb Drug Targets 2026

Link: https://dgidb.org/results?searchType=drug&searchTerms=DIPIVEFRIN HYDROCHLORIDE
Set type: drug
Association: protein-drug associations by data aggregation and curation
Measurement: association by data aggregation

Genes (9):
ADRB3, ADRB2, ADRA2B, ADRA1B, ADRA1D, ADRA2A, ADRA2C, ADRB1, ADRA1A
